Organism: Homo sapiens
Source: Harmonizome dataset GeneRIF Biological Term Annotations
Set type: biological term
Association: gene-biological term associations from literature-supported statements describing functions of genes
Measurement: association by literature curation

Genes (13):
ADAM10, ADAM17, AXL, CXCR4, F9, FURIN, GAS6, MERTK, MSR1, NFKB1, PROS1, TYRO3, VEGFA

Set: mer
